SLFN5 (Homo sapiens): relations recorded in curated interaction databases

SLFN5 interacts with AKT1 (BioGRID) [PMID 34941261]; B4GALT2 (BioGRID) [PMID 33961781]; BAG2 (BioGRID) [PMID 33961781]; BCAR1 (IntAct) [PMID 28007913]; BEND3 (BioGRID) [PMID 33961781]; BSG (BioGRID) [PMID 33961781]; CLEC4E (BioGRID) [PMID 33961781]; CLK1 (BioGRID) [PMID 26167880]; CTAG1A (BioGRID) [PMID 33961781]; CTAG1B (BioGRID) [PMID 33961781]; D2HGDH (BioGRID) [PMID 33961781]; EEF1AKMT3 (BioGRID) [PMID 33961781]; FAM174A (BioGRID) [PMID 33961781]; GML (BioGRID) [PMID 33961781]; GPR45 (BioGRID) [PMID 33961781]; H4C1 (BioGRID) [PMID 30804502]; H4C11 (BioGRID) [PMID 30804502]; H4C12 (BioGRID) [PMID 30804502]; H4C13 (BioGRID) [PMID 30804502]; H4C14 (BioGRID) [PMID 30804502]; H4C15 (BioGRID) [PMID 30804502]; H4C16 (BioGRID) [PMID 30804502]; H4C2 (BioGRID) [PMID 30804502]; H4C3 (BioGRID) [PMID 30804502]; H4C4 (BioGRID) [PMID 30804502].
SLFN5 interacts with H4C5 (BioGRID) [PMID 30804502]; H4C6 (BioGRID) [PMID 30804502]; H4C8 (BioGRID) [PMID 30804502]; H4C9 (BioGRID) [PMID 30804502]; LAMP3 (BioGRID) [PMID 33961781]; LRRK2 (IntAct) [PMID 24725412]; NOTCH1 (IntAct/BioGRID) [PMID 23022380]; NSUN5P1 (BioGRID) [PMID 33961781]; OPALIN (BioGRID) [PMID 33961781]; OXSR1 (BioGRID) [PMID 22939629]; PLEKHG7 (BioGRID) [PMID 33961781]; PPIC (BioGRID) [PMID 33961781]; PRSS22 (BioGRID) [PMID 33961781]; PRSS50 (BioGRID) [PMID 33961781]; PTGES3 (BioGRID) [PMID 33961781]; PUDP (BioGRID) [PMID 33961781]; RAMP3 (BioGRID) [PMID 33961781]; RNF123 (BioGRID) [PMID 29676528]; RNF4 (BioGRID) [PMID 29180619]; RYBP (IntAct) [PMID 34316702]; SF3B3 (BioGRID) [PMID 33961781]; SLFN13 (BioGRID) [PMID 33961781]; SNX21 (BioGRID) [PMID 33961781]; SOX2 (IntAct/BioGRID) [PMID 23667531]; SRPK2 (BioGRID) [PMID 26167880].
SLFN5 interacts with SULT1C4 (BioGRID) [PMID 33961781]; ZNRD2 (BioGRID) [PMID 33961781].